# phosphatidylinositol-3-phosphate phosphatase activity

Organism: Arabidopsis thaliana
Source: Gene Ontology annotations
Aspect: molecular function
Evidence codes: IBA biological aspect of ancestor; IDA direct assay; IEA electronic annotation; ISS sequence or structural similarity

Catalysis of the reaction: 1-phosphatidyl-1D-myo-inositol 3-phosphate + H2O = 1-phosphatidyl-1D-myo-inositol + phosphate.

Genes annotated directly (3):
- ATSAC1 (Phosphoinositide phosphatase family protein): enables, IEA; ISS
- MTM1: enables, IDA PMID:19901554; IDA PMID:22324391; IEA; IBA
- MTM2 (Myotubularin-like phosphatases II superfamily): enables, IDA PMID:22324391; IEA; IBA

Identifier: GO:0004438
Synonyms: phosphatidylinositol-3-phosphatase activity
Parent terms: is a phosphatidylinositol monophosphate phosphatase activity
